Organism: Homo sapiens
Source: miEAA, miRPathDB Reactome mature

microRNAs (15):
- hsa-miR-433-3p
- hsa-miR-214-3p
- hsa-miR-585-3p
- hsa-miR-542-3p
- hsa-miR-550a-3p
- hsa-miR-1268b
- hsa-miR-543
- hsa-miR-302d-5p
- hsa-miR-1268a
- hsa-miR-135a-5p
- hsa-miR-29b-3p
- hsa-miR-4632-3p
- hsa-miR-302b-5p
- hsa-miR-208b-3p
- hsa-miR-208a-3p

microRNA set: NCAM signaling for neurite out-growth
